Phenotype: abnormal pancreatic beta cell physiology
Species: Mus musculus
Database: Mouse Genome Informatics, Mammalian Phenotype annotations of single-gene genotypes
Description: anomaly in the function of the cells that secrete insulin and are located towards the center of the islets of Langerhans in the pancreas
Identifier: MP:0003562
Synonyms: abnormal insulin-secreting cell physiology; abnormal pancreatic B cell physiology
Parent terms: is a abnormal endocrine pancreas physiology
Child terms with annotated genes: abnormal insulin secretion (149); abnormal pancreatic beta cell proliferation (17); abnormal pancreatic beta cell apoptosis (11); abnormal amylin secretion (3)

Genes whose perturbation gives this phenotype (40):
- Gjd2 (gap junction protein, delta 2): Gjd2<tm1Kwi>/Gjd2<tm1Kwi> PMID:17395748
- Prkag2 (protein kinase, AMP-activated, gamma 2 non-catalytic subunit): Prkag2<tm1.1Geno>/Prkag2<tm1.1Geno> PMID:27133129
- Rims2 (regulating synaptic membrane exocytosis 2): Rims2<tm1Sse>/Rims2<tm1Sse> PMID:20674857
- Mnx1 (motor neuron and pancreas homeobox 1): Mnx1<tm1Jhk>/Mnx1<tm1Jhk> PMID:10471502
- Hipk3 (homeodomain interacting protein kinase 3): Hipk3<Gt(OST51087)Lex>/Hipk3<Gt(OST51087)Lex> PMID:22983607
- Kcnb1 (potassium voltage gated channel, Shab-related subfamily, member 1): Kcnb1<tm1Dgen>/Kcnb1<tm1Dgen> PMID:17767909
- Anxa7 (annexin A7): Anxa7<tm1Pll>/Anxa7<+> PMID:10570150
- Gem (GTP binding protein overexpressed in skeletal muscle): Gem<tm1.1Jgun>/Gem<tm1.1Jgun> PMID:22761801
- Tpcn2 (two pore segment channel 2): Tpcn2<Gt(YHD437)Byg>/Tpcn2<Gt(YHD437)Byg> PMID:19387438
- Lepr (leptin receptor): Lepr<db>/Lepr<db> PMID:24332968
- Abhd6 (abhydrolase domain containing 6): Abhd6<tm1a(EUCOMM)Hmgu>/Abhd6<tm1a(EUCOMM)Hmgu> PMID:24814481
- Kcnh6 (potassium voltage-gated channel, subfamily H (eag-related), member 6): Kcnh6<em1Jkya>/Kcnh6<em1Jkya> PMID:30590050; Kcnh6<em2Jkya>/Kcnh6<em2Jkya> PMID:30590050
- Ifng (interferon gamma): Ifng<tm1Ts>/Ifng<tm1Ts> PMID:11714835
- Kcnk16 (potassium channel, subfamily K, member 16): Kcnk16<tm1.1Lex>/Kcnk16<tm1.1Lex> PMID:28928238
- Cacna1e (calcium channel, voltage-dependent, R type, alpha 1E subunit): Cacna1e<tm1.1Tsch>/Cacna1e<tm1.1Tsch> PMID:15630454
- Mapk13 (mitogen-activated protein kinase 13): Mapk13<tm2.1Lex>/Mapk13<tm2.1Lex> PMID:19135240
- Bad (BCL2-associated agonist of cell death): Bad<tm1Sjk>/Bad<tm1Sjk> PMID:18223655
- Sec61a1 (SEC61 translocon subunit alpha 1): Sec61a1<m1Gek>/Sec61a1<m1Gek> PMID:19934005
- Slc30a8 (solute carrier family 30 (zinc transporter), member 8): Slc30a8<tm1.1Geno>/Slc30a8<tm1.1Geno> PMID:19706465
- Sgpp2 (sphingosine-1-phosphate phosphatase 2): Sgpp2<tm1Rlp>/Sgpp2<tm1Rlp> PMID:27059959
- Cadps2 (Ca2+-dependent activator protein for secretion 2): Cadps2<tm1Bros>/Cadps2<tm1Bros> PMID:18177725
- Rps6kb1 (ribosomal protein S6 kinase B1): Rps6kb1<tm1Gtho>/Rps6kb1<tm1Gtho> PMID:18846252
- Rapgef3 (Rap guanine nucleotide exchange factor (GEF) 3): Rapgef3<tm1Skc>/Rapgef3<tm1Skc> PMID:23825225
- Mpg (N-methylpurine-DNA glycosylase): Mpg<tm1Rhe>/Mpg<tm1Rhe> PMID:11463841
- Snap25 (synaptosomal-associated protein 25): Snap25<Bdr>/Snap25<+> PMID:17283335
- Vamp4 (vesicle-associated membrane protein 4): Vamp4<em1Tax>/Vamp4<em1Tax> PMID:36053215
- Spop (speckle-type BTB/POZ protein): Spop<Gt(BGB118)Byg>/Spop<+> PMID:20811152
- Hprt1 (hypoxanthine phosphoribosyltransferase 1): Hprt1<tm1(Ins2-HBEGF)Herr>/Y PMID:20364121
- Myd88 (myeloid differentiation primary response gene 88): Myd88<tm1Aki>/Myd88<tm1Aki> PMID:19357791
- Alx3 (aristaless-like homeobox 3): Alx3<tm1Hubr>/Alx3<tm1Hubr> PMID:21104068
- Fem1b (fem 1 homolog b): Fem1b<tm1Jfma>/Fem1b<tm1Jfma> PMID:16024793
- Adra1b (adrenergic receptor, alpha 1b): Adra1b<tm1Cta>/Adra1b<tm1Cta> PMID:14581480
- Pdx1 (pancreatic and duodenal homeobox 1): Pdx1<tm2Cvw>/Pdx1<+> PMID:11781323; Pdx1<tm1Cvw>/Pdx1<+> PMID:20811152
- Tlr3 (toll-like receptor 3): Tlr3<tm1Flv>/Tlr3<tm1Flv> PMID:18223009
- Lep (leptin): Lep<ob>/Lep<ob> PMID:4588246
- Gck (glucokinase): Gck<tm1Tka>/Gck<tm1Tka> PMID:8530440
- Tgfbi (transforming growth factor, beta induced): Tgfbi<tm1Jwu>/Tgfbi<tm1Jwu> PMID:24728038
- Eif2ak3 (eukaryotic translation initiation factor 2 alpha kinase 3): Eif2ak3<tm1Dron>/Eif2ak3<tm1Dron> PMID:11430819
- Ins2 (insulin II): Ins2<C95S>/Ins2<+> PMID:17303807
- Cacna1d (calcium channel, voltage-dependent, L type, alpha 1D subunit): Cacna1d<tm1Hssh>/Cacna1d<tm1Hssh> PMID:11581302

Further genes annotated to more specific terms (132):
Abcc8, Ace, Adipoq, Afmid, Akap5, Aldh1b1, Ank2, Aqp7, Arfgef3, Atf4, Atxn2, Bmal1, C1qtnf5, C1qtnf9, Cadm1, Cartpt, Ccdc80, Cdkal1, Ceacam2, Chgb, Chrm3, Cisd2, Clock, Col5a3, Cyb5r4,
Dach1, Dhtkd1, Dpp4, E2f1, Eif2s1, Ero1b, Esr2, Fam3b, Ffar1, Ffar4, Fkbp1b, Foxa1, Gal, Gast, Gcgr, Ghrl, Glis3, Gnao1, Gpd2, Gper1, Gpr142, Gpr27, Gpr68, Hadh, Hhip,
Hint2, Hmga1, Hnf1a, Hnf1b, Il6, Ilrun, Insr, Irs1, Irs2, Itpr1, Kcnj11, Kl, Kmt2b, Lpin1, Lrp5, Mafa, Mapk14, Mapk8, Mir184, Mir375, Mirc13, Mirc36, Mpc2, Myrip, Nampt,
Nkx2-2, Nkx6-1, Nnat, Nnt, Oprm1, Or12d17, P2ry14, Pask, Pbx1, Pcsk2, Pde3b, Pdzd2, Pfkm, Pgr, Phpt1, Pik3cb, Pik3r1, Ppm1d, Prkaa2, Prkcd, Prlr, Pttg1, Rab37, Rai1, Rapgef4,
Rarres2, Ripply3, Rnf213, Rph3al, Rpl13a, Rps6, Samd4, Sertad1, Sgms1, Sidt2, Sirt1, Slc2a4, Slc39a8, Slc8a1, Slc9b2, Sox4, Sphkap, Sstr5, Stat4, Stxbp3, Sytl1, Sytl4, Tcirg1, Thra, Tlr2,
Trh, Trib3, Ucn3, Unc13a, Uox, Upk1a, Wdr13
